NOTCH2
Homo sapiens, miEAA, miRTarBase mature

microRNAs (55):
hsa-let-7c-5p, hsa-miR-1-3p, hsa-miR-106a-5p, hsa-miR-107, hsa-miR-10b-3p, hsa-miR-1237-3p, hsa-miR-1248, hsa-miR-1271-5p, hsa-miR-130b-5p, hsa-miR-146a-5p, hsa-miR-155-5p, hsa-miR-15a-5p, hsa-miR-15b-5p, hsa-miR-16-5p, hsa-miR-17-5p, hsa-miR-181a-5p, hsa-miR-181c-5p, hsa-miR-182-5p, hsa-miR-183-5p, hsa-miR-191-5p, hsa-miR-195-5p, hsa-miR-196a-5p, hsa-miR-205-5p, hsa-miR-210-5p, hsa-miR-23b-3p,
hsa-miR-25-3p, hsa-miR-27b-3p, hsa-miR-29b-1-5p, hsa-miR-29b-3p, hsa-miR-3124-3p, hsa-miR-3127-3p, hsa-miR-326, hsa-miR-34a-5p, hsa-miR-3942-3p, hsa-miR-424-5p, hsa-miR-4274, hsa-miR-4639-3p, hsa-miR-4749-3p, hsa-miR-4753-3p, hsa-miR-497-5p, hsa-miR-5100, hsa-miR-515-5p, hsa-miR-519d-5p, hsa-miR-519e-5p, hsa-miR-543, hsa-miR-5695, hsa-miR-6756-3p, hsa-miR-6794-3p, hsa-miR-6838-5p, hsa-miR-6868-3p,
hsa-miR-744-5p, hsa-miR-9-3p, hsa-miR-9-5p, hsa-miR-92a-3p, hsa-miR-96-5p
